Organism: Homo sapiens
Source: UniBind robust binding sites (part 7 of 11)
Method: ChIP-seq peaks with a well-placed motif match, within 1000 bases of a transcription start site; from most of the collection's experiments

Genes with a site, most supported first, continued:
CREB3L1, RAPSN, UBE2L6, GLYATL1-AS1, LOC105369329, BEST1, AHNAK, SNORA57, CSKMT, ENSG00000255432, C11orf98, AP005273.1, RPS16P6, VPS51, LOC105369344, ENSG00000277599, ENSG00000278050, ZNRD2, ENSG00000260233, ENSG00000289339, RN7SL309P, AP5B1, EFEMP2, ENSG00000254762, CD248,
C11orf86, POLD4, PPP1CA, ENSG00000260877, KRTAP5-14P, LRRC51, LRTOMT, MIR4692, P2RY6, RN7SKP297, TPBGL, AP002815.1, LINC02757, AP003119.1, ACER3, MYO7A, DDIAS, RAB38, CNTN5, ARHGAP42, ARHGAP42-AS1, CASP4, GRIA4, C11orf87, BTG4,
MIR34C, MIR34B, NCAM1-AS2, ZBTB16, LINC02703, SCN4B, JAML, MPZL2, ENSG00000280032, MIR6716, CBL, ENSG00000263873, ENSG00000289553, NECTIN1-AS1, LOC101929227, LOC124900305, SCN3B, NRGN, MSANTD2-AS1, LOC101929538, LINC02731, GLB1L3, ENSG00000289399, SLC6A12, B4GALNT3,
MIR3649, LINC02371, ENSG00000242444, RPS15P7, AKAP3, NDUFA9, ENSG00000255639, VAMP1, GNB3, PTPN6, EMG1, PHB2, ENSG00000290146, CLEC2B, ENSG00000255958, HEBP1, AC023790.2, AC022276.1, H4C16, H2AJ, ENSG00000289909, WBP11, C12orf60, ERP27, PIK3C2G,
TSPAN11, ENSG00000255760, ABCD2, SLC38A4, PCED1B-AS1, ADCY6, ADCY6-DT, AC011603.3, PRPH, ANKRD33, NR4A1AS, KRT78, KRT8, AC076968.1, HOTAIR, HOXC6, MIR615, ENSG00000250432, LINC02381, TESPA1, DGKA, ANKRD52, RDH16, MARS1, LOC101927608,
ATP23, TAFA2, MON2, RNA5SP362, PTPRB, LGR5, ENSG00000257839, AC091214.1, LOC102724680, AC010201.3, ENSG00000286021, MIR5700, MIR7844, SNRPF, SNRPF-DT, HAL, ENSG00000257878, ENSG00000257920, BLTP3B, BLTP3B-DT, NUP37, IGF1, ENSG00000257681, EID3, ENSG00000289557,
ACACB, HVCN1, VHRT, OAS2, LINC01234, ENSG00000290033, SRRM4, AC004263.1, AC003982.1, COQ5, HNF1A-AS1, ENSG00000256742, ENSG00000256044, AC145423.3, LOC124903045, AC073593.2, MIR5188, TMEM132B, LINC00939, LINC02826, ENSG00000256906, ENSG00000279940, ENSG00000280319, ENSG00000279455, GALNT9,
ENSG00000280311, ST6GALNAC4P1, ZDHHC20, LSP1P1, ENSG00000276958, ENSG00000229609, LINC00365, B3GLCT, N4BP2L2, ENSG00000226968, LOC105370174, VWA8, VWA8-AS1, SERP2, TSC22D1-AS1, LOC105370185, ZC3H13, CPB2-AS1, ENSG00000225263, AL353660.1, AL160154.1, MIR17, SLC15A1, GPR183, FGF14,
LINC00460, TNFSF13B, AL442128.2, TMEM255B, KLHL33, AL161668.4, RNASE7, TRAV14DV4, TRD-AS1, SLC22A17, EFS, JPH4, PSME1, TINF2, LINC02282, ENSG00000253563, SEC23A, SEC23A-AS1, LOC100422641, SOS2, LOC105370489, AL133485.3, TOMM20L, RTN1, LRRC9,
AL133299.1, MNAT1, CDC50B, RAB15, AL359232.1, RDH11, DCAF5, PLEKHD1, AL157996.2, CCDC177, MED6, TTC9, TTC9-DT, ENSG00000259115, PSEN1, PGF, ENSG00000259687, ENSG00000289844, JDP2, LRRC74A, AC007686.4, ENSG00000289347, ENSG00000201384, AL139193.1, LGMN,
CHGA, UBR7, GON7, PRIMA1, PPP4R4, AL049839.3, TUNAR, ENSG00000259059, AL162151.1, SLC25A47, AL163974.1, DLK1, LINC02691, GPR132, CRIP1, ENSG00000257341, ENSG00000230157, IGHVIII-82, GABRA5, AC127522.1, EMC7, PGBD4, ENSG00000259580, KNSTRN, AC013356.3,
SPINT1, SPINT1-AS1, NDUFAF1, LTK, TTBK2, SERINC4, ENSG00000262560, WDR76, DUOX1, FBN1, FBN1-DT, ENSG00000273674, RPS13P8, ENSG00000259712, AC023906.3, AC025271.3, LIPC-AS1, GTF2A2, BNIP2, ENSG00000259564, ENSG00000260173, CD276, INSYN1, LOXL1, CCDC33,
EDC3, ADAMTS7, RASGRF1, AC023302.1, CEMIP, MIR4514, ENSG00000260836, ENSG00000286505, ENSG00000261549, POLGARF, AP3S2, FES, SLCO3A1, AC015712.1, GCAWKR, AC090164.2, ARHGDIG, Z97653.1, PERCC1, MEIOB, NDUFB10, SNORA64, NOXO1, RNPS1, ENSG00000260778,
ZNF213-AS1, LINC00921, ENSG00000290183, VASN, AC012676.3, ENSG00000260338, CIITA, ENSG00000262420, ERCC4, GDE1, MOSMO, AC092119.3, SMG1P1, RRN3P3, ENSG00000291060, SCNN1G, COG7, LOC124903667, LINC01567, AC133552.5, ENSG00000261045, GSG1L, SULT1A1, ENSG00000261416, STX1B,
PRSS53, AC026471.3, MYLK3, ADCY7, ENSG00000261092, SALL1, LOC105371256, IRX3, AC092140.1, CX3CL1, POLR2C, AC009107.1, CDH16, LRRC36, KCTD19, RNU1-123P, TSNAXIP1, RANBP10, CDH3, NFAT5, PDXDC2P-NPIPB14P, ENSG00000279123, CHST4, DHX38, TXNL4B,
RFWD3, TMPOP2, AC009054.2, BCO1, WFDC1, AC025280.2, COX4I1, EMC8, AC135012.1, IL17C, ENSG00000256982, AC092120.1, ENSG00000287351, ENSG00000267048, RPH3AL, ENSG00000262294, NXN, RN7SL784P, ENO3, ENSG00000262678, WSCD1, BTF3P14, TNK1, CHD3, ENSG00000279174,
CTC1, PIK3R5, PIK3R5-DT, NTN1, RCVRN, ENSG00000263684, AC005277.1, MGC12916, PIGL, MIR1288, AC093484.2, EVPLL, LINC01563, ENSG00000266885, LYRM9, ENSG00000266202, CORO6, AC104564.2, MIR4724, ENSG00000264164, AC079336.1, AC079336.4, ENSG00000279781, SLFN11, CWC25,
MIR4727, RDM1P5, MED1, LRRC3C, AC090844.2, SNORD124, MIR6884, KRTAP2-4, KRT15, KRT17, ZNF385C, C17orf113, NBR2, LINC00910, ENSG00000288909, FAM215A, HROB, PLCD3, ACBD4, HEXIM2, ENSG00000224505, FMNL1, ENSG00000267121, SPATA32, ENSG00000267446,
CDC27, SP6, SKAP1, TTLL6, NGFR, AC002401.4, MIR8059, MMD, ENSG00000229590, ENSG00000289147, ENSG00000278863, ENSG00000289926, ENSG00000279713, DCAF7, ENSG00000288894, AC007448.5, ENSG00000237854, LOC124904048, ENSG00000291214, ENSG00000267472, CDC42EP4, KIF19, AC087289.5, UBALD2, ST6GALNAC2,
LINC01987, RBFOX3, AC100791.3, AC127496.5, BAIAP2-DT, MIR657, MIR3065, MIR338, FSCN2, PDE6G, MAFG-AS1, AC145207.1, NOTUM, AC129510.1, AC124283.1, ZNF750, ENSG00000177337, AKAIN1, PTPRM, ENSG00000266149, PIEZO2, MIR7153, ENSG00000280302, CEP76, ENSG00000267239,
AC106037.3, CABYR, CHST9, LOC105372042, DSC2, SYT4, ARK2N, IER3IP1, ENSG00000267228, MYO5B, AC010776.2, CCBE1, ENSG00000267153, RNF152, TNFRSF11A, CDH7, AC090398.2, AC015819.2, MISP, ADAMTSL5, AC005258.2, TLE2, GNA15-DT, CACTIN-AS1, AC016586.1,
NRTN, MIR4999, ENSG00000267986, PIN1, PIN1-DT, AC020931.1, P2RY11, ACP5, ENSG00000257355, ZNF878, CACNA1A, MIR24-2, LOC124904642, NDUFB7, SLC1A6, NOTCH3, F2RL3, CCDC194, BST2, BISPR, UNC13A, MAP1S, IQCN, HOMER3, SLC25A42,
ENSG00000064489, RNU6-1028P, ZNF737, RPSA2, ENSG00000267245, AC008738.1, ZNF792, SCN1B, HPN, ENSG00000221857, FXYD1, ENSG00000279619, ZNF461, ENSG00000291089, KCNK6, RINL, ACP7, NCCRP1, AC011497.1, PINLYP, PLAUR, ZNF223, ENSG00000288773, CKM, STRN4,
ZNF541, LHB, CGB2, CGB7, ENSG00000283251, KCNA7, HRC, TRPM4, TEAD2, COX6CP7, AC011495.3, MYBPC2, KLK1, ENSG00000269403, HAS1, ZNF836, ENSG00000267827, AC010320.1, ENSG00000274892, MIR935, ENSG00000276206, AC010327.5, AC010327.7, ENSG00000279063, EPN1,
AC008735.2, ZNF71, ZIM2-AS1, ZNF835, ZNF549, ZNF154, ZNF135, ALLC, DCDC2C, AC010907.1, CMPK2, AC104794.3, HS1BP3-IT1, HS1BP3, KLHL29, FKBP1B, ENSG00000276087, NCOA1, KIF3C, DPYSL5, SLC30A3, UCN, QPCT, RNU6-951P, TMEM178A,
SLC8A1, COX7A2L, ENSG00000289082, LOC107985876, PPM1B, ENSG00000273106, ENSG00000285542, SIX3, SIX3-AS1, ENSG00000228481, CRIPT, FBXO11, ENSG00000227799, ENSG00000203395, PROKR1, LINC01143, ANKRD53, TEX261, LOC105374796, ENSG00000258881, DYSF, TPRKB, LINC01964, CAPG, ENSG00000287628,
ENSG00000266931, ANAPC1P2, AC092651.3, KRCC1, ENSG00000287362, MRPS5, ANKRD36C, NEURL3, LMAN2L, ANKRD36, CRACDL, AC092667.1, ST6GAL2, LINC01886, ENSG00000278962, IL1RN, LINC01191, DPP10, DPP10-AS1, PTPN4, GYPC, PROC, AC010976.1, ENSG00000232606, LOC105373682,
AC074099.1, ACVR1C, DAPL1, MARCHF7, AC009961.1, SLC4A10, ENSG00000254552, ENSG00000289296, AC016737.2, AC010894.3, HOXD9, ENSG00000237298, SESTD1, CWC22, ITGAV, MIR1245A, MIR1245B, CFLAR-AS1, STRADB, TRAK2, AC008269.1, MAP2, UNC80, ENSG00000288732, LINC01280,
WNT10A, MIR3131, IHH, GLB1L, AC009955.2, SGPP2, AGFG1, MIR5703, PDE6D, AC114812.2, AC005538.3, SH3BP4, ENSG00000289556, LOC100289473, SNRPB, ADRA1D, BMP2, AL050403.2, INSM1, NKX2-4, LOC105372558, LOC284788, ENSG00000279164, ENSG00000286117, ENSG00000175170,
ENSG00000282870, DUSP15, NOL4L-AS1, C20orf203, NECAB3, AL121906.1, MAP1LC3A, MIR1289-1, TGM2, PPP1R16B, EMILIN3, ENSG00000277611, SERINC3, AL008725.1, WFDC10A, TNNC2, SLC13A3, AL035106.1, RN7SL672P, AL133230.1, PFDN4, CASS4, AL354984.1, LINC01711, STX16,
STX16-NPEPL1, GNAS-AS1, ENSG00000274491, ENSG00000275069, MIR1-1, BX640514.1, OGFR-AS1, BHLHE23, ENSG00000272259, LOC105372725, TNFRSF6B, ENSG00000273047, SLC2A4RG, RNU1-134P, MIR647, AL355803.1, CHODL, JAM2, PAXBP1, EPCIP-AS1, OLIG1, ITSN1, CRYZL1, AP000696.2, RNA5SP492,
PDE9A, TMEM97P1, KRTAP10-4, TSPEAR, ENSG00000289448, FTCD, AP001469.3, AC007666.2, ATP6V1E1, DGCR2, GSC2, GP1BB, MED15, BCRP2, PPIL2, IGLVI-63, IGLV6-57, PRAME, PRAME-AS, GGT5, ENSG00000215464, AL008721.2, LIF-AS1, GAL3ST1, AC005005.3,
INPP5J, LINC01399, MB, AL049747.1, APOL3, APOL4, LOC100500719, TMPRSS6, ELFN2, SH3BP1, ENSG00000285304, TPTEP2-CSNK1E, ENSG00000291015, MRTFA, TOB2, PMM1, LOC101927344, SCUBE1-AS1, SMC1B, RIBC2, ENSG00000231711, AL121672.1, ENSG00000288754, CERK, Z97192.4,
ENSG00000226954, AL671710.1, PANX2, CR559946.2, SBF1, KLHDC7B, SYCE3, LINC01266, ARL8B, ENSG00000235338, TTLL3, ENSG00000287964, RAF1, TMEM40, LINC02022, FBLN2, WNT7A, AC090952.2, ENSG00000249786, AC090953.2, RPL15, SLC4A7, EOMES, RBMS3, LINC01985,
SUSD5, ITGA9-AS1, ENSG00000289169, LOC105377043, ZKSCAN7, ENSG00000232455, LRRC2, ALS2CL, TMIE, CAMP, SLC26A6, CACNA2D2, ENSG00000273356, DOCK3, MIR4787, ENSG00000173366, ITIH1, CACNA2D3-AS1, ERC2-IT1, PRICKLE2-AS3, PRICKLE2, GPR27, NSUN3, DHFR2, EPHA6,
LOC124909397, ST3GAL6, LINC00973, RPL24, ENSG00000244119, BBX, PLCXD2, TAGLN3, UROC1, MIR7976, RNA5SP139, ENSG00000289351, COPG1, LINC02014, ENSG00000250129, MRPS22, PLSCR4, TM4SF1-AS1, AADACP1, SCHIP1, TRIM59, TRIM59-IFT80, PIK3CA, KCNMB3, PEX5L,
FXR1, AC083801.2, VWA5B2, ENSG00000289500, CHRD, MAP3K13, MIR548AQ, ENSG00000286624, AC069421.3, XXYLT1-AS1, SMBD1P, AC124944.3, TM4SF19, ENSG00000273331, LOC105374308, AC128709.3, ENSG00000251535, AC078852.2, NSG1, ENSG00000289414, MIR4274, LOC389199, ZBED11, ENSG00000288606, LDB2,
ENSG00000289849, SLC34A2, SEL1L3, RNU7-11P, ENSG00000287182, LOC124900848, GABRA2, ENSG00000249330, OCIAD2, CEP135, EXOC1-AS1, LOC107986208, ANXA3, BMP3, COPS4, GPRIN3, CCSER1, UNC5C, ENSG00000271474, ARHGEF38, ENSG00000250522, NPNT, COL25A1, COL25A1-DT, LOC105377366,
ENSG00000288685, TRAM1L1, LINC02615, UCP1, RNF150, INPP4B, C4orf51, GLRB, TMEM144, RXFP1, MARCHF1, TLL1, SPOCK3, ENSG00000288728, MIR4276, HELT, TLR3, RNU6-1055P, F11-AS1, UBE2QL1, LINC01513, LINC02213, CTNND2, CDH12, MIR4279,
FYB1, AC034222.2, GHR, CCL28, ISL1, ANKRD55-AS1, ENSG00000248727, MIER3, AC010280.1, GCNT4, F2RL2, S100Z, ENSG00000250330, FAM151B, FAM151B-DT, MSH3, DHFR, LYSMD3, AC093281.2, NR2F1-AS1, GGCTP1, ENSG00000272523, ENSG00000289260, PJA2, CDO1,
SEMA6A, LOC107986448, SEPTIN8, FSTL4, TCF7, ENSG00000280420, DDX46, AC034206.1, SLC23A1, PROB1, DNAJC18, AC008667.3, AC008667.4, ENSG00000250692, ENSG00000254363, PCDHAC1, PCDH12, GPR151, FBXO38, ENSG00000247199, CSNK1A1, MIR378A, PDGFRB, CD74, MYOZ3,
CCDC69, SGCD, HAVCR1, HAVCR2, MED7, SOX30, ADRA1B, PTTG1, LOC124901131, LOC100128059, RPL26L1, RPL26L1-AS1, CEP192P1, ENSG00000280139, ENSG00000250900, AL033381.2, FOXF2, MIR6720, FARS2-AS1, LOC105374901, BLOC1S5, BLOC1S5-TXNDC5, TFAP2A-AS2, AL138885.2, AL138885.3,
LINC01108, RNU6-1114P, STMND1, RBM24, ENSG00000287559, ENSG00000288812, NRSN1, DCDC2, ENSG00000288851, CMAHP, H3C2, H4C5, ZNF322, MIR3143, H2BC16P, H2AC16, H2BC17, H2AC17, ZNF165, AL121944.1, ZSCAN16-AS1, ENSG00000226314, LINC00533, ENSG00000176998, HLA-V,
TRIM26, ATAT1, NRM, HLA-B, MICB-DT, ENSG00000289637, B3GALT4, PACSIN1, ENSG00000288747, ENSG00000224666, ENSG00000237947, C6orf132, ATP6V0CP3, LOC105375070, ENPP4, AL035701.1, RCAN2-DT, ENSG00000216775, LINC01564, DDX43, OOEP, TBX18, SNORD50B, ENSG00000233797, FAXC,
LIN28B-AS1, ENSG00000290011, NR2E1, FIG4, AK9, RPS19P5, NKAIN2, PTPRK, NHSL1, LOC124900217, ENSG00000234147, LOC100131041, UST, AL031056.1, RGS17, RPL31P29, ENSG00000218596, AL391863.2, SYTL3, TAGAP, ENSG00000288845, FNDC1, ENSG00000286805, PACRG-AS1, PRR18,
LOC107986669, ENSG00000146521, AL009178.3, FRMD1, THBS2, AL596442.2, DLL1, CYP2W1, MIR339, ENSG00000205971, ENSG00000273084, AC006483.2, RNF216-IT1, INTS15, CCZ1B, NXPH1, THSD7A, DGKB, ENSG00000286507, TAX1BP1, TAX1BP1-AS1, CPVL, GPR141, ENSG00000290149, VPS41,
LINC00957, ENSG00000285596, ENSG00000290758, DBNL, ENSG00000288746, SNORA9, IGFBP3, AC020743.1, AC073210.3, ENSG00000239985, CCT6A3P, ENSG00000272693, AC211433.2, ENSG00000289059, GRM3, NPTX2, ENSG00000288889, AZGP1P1, ENSG00000289690, ENSG00000289691, ENSG00000289760, SAP25, TRIM56, PIK3CG, NRCAM,
MDFIC, KCND2, ENSG00000292309, SMO, ENSG00000273297, TMEM140, TMEM178B, MIR6892, TCAF1, AC006974.2, ZNF862, AOC1, DRC11L, WDR86, WDR86-AS1, AC009403.3, AC004863.1, FAM86B3P, C8orf74, SOX7, SOX7-AS1, XKR6, GATA4, ENSG00000289145, LPL,
GFRA2, DMTN, FHIP2B, ENSG00000248235, ENSG00000253125, ENSG00000289461, AF106564.1, ENSG00000287185, ENSG00000253100, MIR6843, AC084262.1, AC131254.2, AC124067.1, AC016813.1, PLEKHA2, LOC105379388, ZMAT4, NKX6-3, ENSG00000289921, ENSG00000254131, ENSG00000233858, AC064807.3, ALKAL1, XKR4, AC113143.3,
ENSG00000271377, AC090577.1, C8orf34-AS1, KCNB2, TERF1, CRISPLD1, IL7, LOC105375924, ENSG00000290914, ENSG00000254182, INTS8, MATN2, LOC100419977, NACA4P, GRHL2, GRHL2-DT, BAALC, ENSG00000236939, AC025370.1, KCNV1, AC027451.1, ENPP2, ENSG00000278324, ENSG00000229140, TMEM71,
CCN4, ENSG00000253266, AP006547.1, MAPK15, SCX, ENSG00000271698, ZNF251, PLGRKT, RANBP6, PTPRD, PTPRD-DT, LURAP1L, AL161449.2, HACD4, DMRTA1, MOB3B, ENSG00000285103, AL356489.1, ENHO, AL589645.1, GBA2, RGP1, DCAF10, ZNF658, GDA,
GNAQ, GKAP1, LOC124900638, LINC03062, DIRAS2, ENSG00000225511, ENSG00000290644, ASPN, NINJ1, BARX1-DT, SLC35D2, AL589843.1, ENSG00000159712, CCDC180, ZNF189, MRPL50, TAL2, ENSG00000234323, ZFP37, ENSG00000285115, RNF183, ENSG00000226604, PSMD5, RN7SL187P, ENSG00000236643,
OLFML2A, AL162586.2, VTI1BP4, LRRC8A, KYAT1, DOLPP1, AL592211.2, AL353803.2, PTGES, GPR107, ENSG00000289226, GTF3C5, LOC105376306, AL669970.2, LCN8, CCDC183, MAMDC4, TMEM203, NDOR1, RNF208, STPG3, PNPLA4, FAM9B, AC079171.1, RAB9A,
PIR, CA5B, PHEX, PTCHD1, AL121578.3, LINC03053, NDP-AS1, EFHC2, ENSG00000270069, GRIPAP1, IQSEC2, MAGEH1, AL034397.2, PJA1, IL2RG, ENSG00000285171, RPS4X, PABPC5, PABPC5-AS1, ARMCX4, BEX1, PWWP3B, FRMPD3, MIR3978, AMOT,
DOCK11, ZCCHC12, TMEM255A, SASH3, ARHGEF6, SNORD61, GABRQ, LOC124905237, ENSG00000260081, CCNQ, L1CAM, AC245140.3, DNASE1L1, MPP1, TTTY14, AL645608.4, TAS1R3, ANKRD65, ENSG00000290854, ENSG00000238164, PRDM16, PRDM16-DT, GFOD3P, AL031848.1, THAP3,
BX323043.1, AL928921.1, PIK3CD-AS1, RBP7, MIR6729, TNFRSF1B, MIR7846, ENSG00000224321, CLCNKB, AL109627.1, RNU1-1, AL137802.2, RNU1-5P, MFAP2, AKR7A3, HTR6, RNF186, ENSG00000284710, ENSG00000226664, MUL1, CDA, CDC42, EPHA8, HTR1D, ZNF436,
ZNF436-AS1, MDS2, ENSG00000285823, SYF2, AL031432.4, ENSG00000261349, TMEM50A, LDLRAP1, SLC30A2, AL391650.2, WASF2, FGR, CHMP1AP1, PTAFR, SNORA73B, ENSG00000231468, LOC400748, EEF1A1P46, DCDC2B, ENSG00000229259, AC114489.1, FNDC5, AL513327.3, RN7SKP16, TMEM35B,
ENSG00000284773, GRIK3, HPCAL4, RIMS3, RNA5SP45, GUCA2A, TMEM269, TMEM125, ENSG00000233674, RNF220, LURAP1, ENSG00000225779, DMBX1, MOB3C, EFCAB14, SPATA6, ENSG00000233664, ENSG00000230953, ENSG00000227644, SLC1A7, ENSG00000230138, AL357673.2, ACOT11, ENSG00000260971, TACSTD2,
ENSG00000238242, NFIA-AS1, ENSG00000234784, ENSG00000238139, WLS, AL359894.1, LINC03102, ERICH3, ENSG00000288543, BCL10, ENSG00000223653, LOC105378831, LOC105378842, HFM1, MTF2, F3, ENSG00000288736, AL683887.1, AC104453.1, PLPPR5, PLPPR5-AS1, GPR88, PRMT6, MIR7852, AHCYL1,
UBL4B, SLC6A17-AS1, ENSG00000282852, KCNA2, KCNA3, CHIA, CIMAP3, AL591742.2, CD2, MIR942, VTCN1, RNVU1-15, RNVU1-31, LIX1L-AS1, RBM8A, ENSG00000280778, ENSG00000289565, RNVU1-27, H3C13, H2AC21, CA14, AC242988.1, GOLPH3L, S100A4, TPM3,
AL592078.1, ZBTB7B, FDPS, SYT11, KHDC4, ARHGEF2-AS1, SEMA4A, SLC25A44, MIR765, ENSG00000236957, LOC105371458, KIRREL1, AIM2, ENSG00000290105, TSTD1, ENSG00000270149, KLHDC9, FCRLA, FCRLB, HSD17B7, NUF2, RGS5, AL358115.1, LOC112268276, LINC00970,
GORAB, GORAB-AS1, DNM3, TNFSF18, CRYZL2P-SEC16B, ENSG00000289432, FAM163A, ENSG00000229407, AL390718.1, ENSG00000251520, CACNA1E, AL355482.1, MCRIP2P2, ASPM, CRB1, NR5A2, LOC124900414, INAVA, IGFN1, TNNI1, ENSG00000234678, LGR6, ENSG00000214796, CYB5R1, ATP2B4,
REN, ENSG00000226330, RNA5SP75, CNTN2, ENSG00000235363, IKBKE, EIF2D, C1orf116, C4BPA, AL356310.1, NEK2, NSL1, TATDN3, PROX1, PROX1-AS1, C1orf115, FBXO28, ENSG00000234476, AC092811.1, MIR6741, LEFTY2, ENSG00000270598, ZNF678, ENSG00000230005, H2BC27P,
LOC124904546, AL353052.2, MAP10, LOC124904553, ENSG00000236244, AL139161.1, AL359921.2, BECN2, AL662889.1, AL590483.1, ENSG00000225401, ENSG00000235021, ENSG00000227953, OR2W5, ENSG00000286015, DIP2C-AS2, ENSG00000289882, ENSG00000229672, RNU6ATAC39P, ACBD7, ST8SIA6, MSRB2, ENSG00000286924, PTF1A, C10orf67,
C10orf67-AS1, GPR158-AS1, MKX, ENSG00000288874, LOC105376478, ENSG00000289898, ENSG00000237797, CCDC7, ENSG00000286409, ENSG00000228816, HSD17B7P2, ENSG00000290535, SEPTIN7P9, RASGEF1A, ENSG00000279822, AC068898.2, C10orf71, SLC18A3, DKK1, PRKG1-AS1, LOC105378305, PCDH15, ENSG00000270352, RNU6-1250P, TET1,
NPFFR1, CDH23-AS1, ENSG00000230526, SPOCK2, SNX19P4, NUDT13, SYNPO2L, AC018511.2, ZNF503-AS1, ENSG00000233313, ENSG00000233871, ZMIZ1, AL133481.1, ENSG00000235924, LINC00857, AC069540.2, NUTM2A-AS1, LINC00863, ENSG00000228055, ENSG00000231569, KLLN, MLDHR, LOC124902477, AL358613.2, CYP26A1,
BLNK, AL136181.1, GOLGA7B, GOLGA7B-DT, PYROXD2, BLOC1S2, KAZALD1-DT, LBX1, RNU6-1231P, CALHM1, NEURL1, AL121929.1, ENSG00000289972, ENSG00000228261, SORCS3, HABP2, TDRD1, AFAP1L2, MIR4681, LINC01561, ENSG00000227307, ENSG00000286114, LINC02641, GPR26, AL445237.1,
SIRT3, PSMD13, IFITM2, ENSG00000288681, IFITM1, HRAS, LMNTD2-AS1, SNORA52, IGF2, TSPAN32, C11orf21, HBD, ENSG00000229988, ENSG00000290652, DCHS1, SYT9, CYB5R2, RNU6ATAC33P, USP47, MIR6124, PARVA, LINC00958, BMAL1, ENSG00000290083, KCNC1,
ENSG00000254966, AC090707.2, LIN7C, BDNF-AS, ENSG00000254489, FBXO3, AL137224.1, ENSG00000255443, AC090692.3, WEE2P1, LRRC4C, AC068205.2, ENSG00000289990, AGBL2, ENSG00000254518, SEPTIN7P11, ZP1, RPLP0P2, EEF1DP8, TMEM179B, AP001160.3, LGALS12, RN7SL596P, RNU6-45P, FERMT3,
CCDC88B, PYGM, TIGD3, ENSG00000289231, SLC25A45, AP000769.2, ENSG00000279093, EHBP1L1, GAL3ST3, RAB1B, CCS, CCDC87, ENSG00000231793, ENSG00000289908, MRGPRF, P4HA3, P4HA3-AS1, ENSG00000279353, AP001972.4, ENSG00000255326, MOGAT2, AP001189.5, USP35, KCTD21, CCDC90B,
ENSG00000255234, AP003059.2, ENSG00000261645, ENSG00000233737, MED17, SESN3, RPS6P17, ENSG00000270423, CRYAB, HSPB2, HSPB2-C11orf52, ENSG00000256717, ENSG00000279771, ENSG00000278945, SIDT2, TAGLN, FXYD6, FXYD6-FXYD2, TMPRSS4, ARCN1, PHLDB1, RPS25, TRAPPC4, ENSG00000283704, C2CD2L,
C1QTNF5, AP001360.3, LINC02744, POU2F3, OR8F1P, OR8Q1P, FYRD1, TMEM218, ENSG00000289631, AP000842.1, KIRREL3, ENSG00000254591, KCNJ5-AS1, TP53AIP1, TMEM45B, ST14, B3GAT1-DT, AC006205.1, CACNA2D4, ENSG00000246627, AC005841.1, LOC124902860, ENSG00000250770, CCND2-AS1, KCNA1,
AC005906.2, AC006063.4, GPR162, U47924.3, RBP5, ENSG00000256155, LINC02366, ENSG00000255790, BCL2L14, LMO3, SPX, ABCC9, LINC02955, LINC02909, IRAG2, RNU4-67P, AC022509.4, AC023051.1, STK38L, ENSG00000270926, ENSG00000291250, ENSG00000276058, RESF1, AC087588.2, SYT10,
ALG10B, LRRK2, LINC01779, CNTN1, PDZRN4, TWF1, ENSG00000273015, CCDC184, RND1, DNAJC22, LINC02395, FAIM2, HIGD1C, ENSG00000257830, ENSG00000258120, KRT18, ITGB7, HOXC11, ENSG00000273046, SCAT2, NFE2, ENSG00000258086, AC079313.2, AC027287.2, ITGA7,
RDH5, SUOX, SLC39A5, RBMS2, AC026120.3, ARHGAP9, AVPR1A, ENSG00000279444, HMGA2-AS1, HELB, ENSG00000256678, ENSG00000289595, TSPAN8, AC011601.1, CAPS2, GLIPR1, ENSG00000257497, TMTC2, AC009522.1, ENSG00000258290, AC138123.1, LINC02412, ENSG00000289510, SLC5A8, AC084398.2,
CHST11, C12orf75-AS1, AC011595.2, ASCL4, RNU4-32P, MIR6760, RPH3A, RNA5SP374, ENSG00000256311, LINC00934, CCDC62, KMT5A, ENSG00000256827, ENSG00000255595, ENSG00000286386, ENSG00000256343, ENSG00000279993, LINC01257, AC148477.2, AC148476.1, AL355001.2, RNU4-9P, ENSG00000234685, ENSG00000262619, ENSG00000273167,
GPR12, ENSG00000223782, ENSG00000218198, KL, ENSG00000288767, CCNA1, SUPT20H, ENSG00000229473, CHCHD2P11, ENSG00000289852, ERICH6B, LINC00563, RUBCNL, MIR4703, DACH1, ENSG00000287018, AC000403.1, EDNRB, OBI1-AS1, MIR20A, MIR18A, MIR19A, MIR19B1, MIR623, AL137139.2,
ENSG00000261057, AL138701.2, NALF1, ARHGEF7-AS2, DCUN1D2, CFAP97D2, ARHGEF40, TMEM253, RN7SL650P, CHD8, TRAV18, TRAV32, MMP14, ENSG00000258457, ENSG00000259132, RNF212B, DHRS2, CPNE6, NOVA1-DT, FOXG1, AL352984.1, AL049870.3, FRMD6, AL365295.1, TMEM260,
AL355834.2, SLC35F4, CCDC175, DHRS7, C14orf39, SYT16, KCNH5, AKAP5, PPP1R36, ENSG00000288779, PLEKHH1, ENSG00000258623, SMOC1, SLC8A3, AC004828.2, RBM25, MIDEAS-AS1, LINC02274, EIF2B2, ENSG00000259319, AF107885.2, NGB, ENSG00000284959, AL136040.2, ENSG00000258675,
AL049775.3, ENSG00000258826, KCNK10, ENSG00000258752, ENSG00000258446, ENSG00000279286, TC2N, AL390254.1, TCL1A, BDKRB1, AL137786.3, ENSG00000258511, RN7SKP92, AL132711.1, MEG3, ENSG00000225746, RTL1, ENSG00000223403, LINC00239, ENSG00000259088, AL137779.1, AL118558.4, AL132801.1, MARK3, ENSG00000270591,
C14orf180, AL583722.3, RPS20P33, IGHJ2, IGHJ1, IGHJ1P, IGHD7-27, IGHJ2P, ENSG00000289536, IGHV1-3, ENSG00000259098, HERC2P2, MKRN3, SNRPN, ATP10A, LINC03034, ARHGAP11A, ENSG00000262728, ARHGAP11A-SCG5, GJD2-DT, ACTC1, AC078909.2, ENSG00000251161, AC073657.1, UBR1,
AC051619.7, AC051619.8, ENSG00000259354, SEMA6D, AP4E1, TIPE3, LOC101928499, LINC01413, AC025271.4, GCOM1, MYZAP, POLR2M, LIPC, AC018904.2, ENSG00000278513, CCNB2, ENSG00000259238, AC107905.1, LOC101928850, TLN2-AS2, ENSG00000259370, ANKDD1A, MTFMT, UBAP1L, AC011939.2,
ENSG00000289992, AC009292.2, ENSG00000259286, SPESP1, SPESP1-NOX5, ENSG00000235420, BBS4, HIGD2B, CYP1A1, SCAMP5, AC027243.1, ADAMTS7P3, ENSG00000290667, CRABP1, ENSG00000279694, ENSG00000259474, ENSG00000259555, LOC646938, BCL2A1, ADAMTSL3, RN7SL417P, ENSG00000259570, LINC00052, MFGE8, RNU7-195P,
LOC105371031, ZNF774, RN7SL363P, NR2F2-AS1, AC087477.5, AC019254.2, AC019254.1, PCSK6-AS1, LOC124903567, RN7SL209P, RHBDF1, ENSG00000286901, PRR35, WFIKKN1, RHBDL1, WDR24, Z92544.2, MSLN, ENSG00000260403, AC120498.6, PTX4, MIR1225, PKD1-AS1, RAB26, AC009065.7,
ENSG00000260874, TEDC2, PRSS33, PRSS21, FLYWCH1-AS1, BICDL2, ZNF205, ZNF213, ZNF200, AC006111.2, DNASE1, AC005736.2, C16orf96, AC020663.2, PPL, ENSG00000263179, RMI2, ENSG00000262703, ENSG00000241641, SHISA9, U95743.1, NOMO1, AC009152.6, TMC7, AC005632.6,
HS3ST2, LOC107984851, PRKCB, LOC100421173, LCMT1-AS1, AC109449.1, ENSG00000103472, ENSG00000284671, TLCD3B, ZNF688, AC002310.2, LINC02192, AC007610.2, SNX20, LINC02168, LINC02128, TOX3, MMP2, CES5A, ENSG00000205361, ENSG00000291095, CCL17, ENSG00000260186, AC010542.2, AC010542.4,
AC018557.3, ENSG00000288854, CES3, ZDHHC1, ENSG00000280214, ENSG00000263126, PSKH1, CDH3-AS1, CDH1, RNA5SP429, SNTB2, PDXDC2P, ENSG00000290709, ENSG00000289937, ENSG00000279757, ENSG00000261227, AC009120.5, RNU6-758P, AC009139.1, AC079414.3, LINC01227, ATMIN, ENSG00000260213, SDR42E1, SLC38A8,
ATP2C2, AC018695.6, ENSG00000279907, ENSG00000260795, MIR6775, ENSG00000260420, ZNF469, PABPN1L, ENSG00000205018, ENSG00000261226, LINC00304, LOC128462377, RPL13, ENSG00000200084, PRDM7, DOC2B, RPH3AL-AS1, RILP, RTN4RL1-AS1, AC090617.2, ENSG00000272911, SPATA22, AC116914.1, ENSG00000263312, ALOX15,
PLD2, ENSG00000262818, AIPL1, AC004706.1, MIR4520-1, MIR4520-2, AC040977.1, BCL6B, ENSG00000289977, ASGR1, ENSG00000279812, ENSG00000224647, ENSG00000272884, SOX15, ATP1B2, RNF222, MFSD6L, GLP2R, GSG1L2, SCO1, AC015908.3, ENSG00000280168, AC005277.2, LOC124903931, ENSG00000279660,
ZNF286A, ENSG00000255104, TRPV2, NEK4P2, AC020558.2, ENSG00000280198, TVP23B, MFAP4, RNF112, LOC105371574, KSR1, ENSG00000263368, AC010761.4, SEZ6, ENSG00000263781, ENSG00000263709, ENSG00000264031, ENSG00000263370, AC026620.1, AC079336.3, AC024610.2, ENSG00000278860, ENSG00000289211, SLFN12, CCL5,
ENSG00000275613, MIR4726, MIR6779, NEUROD2, PPP1R1B, ENSG00000279199, RARA-AS1, KRT10-AS1, KRT23, ENSG00000248807, HSD17B1, ENSG00000280183, BECN1, MIR6781, G6PC1, SOST, CD300LG, LOC124904152, ATXN7L3-AS1, ENSG00000288877, ENSG00000289024, HEXIM2-AS2, FMNL1-AS1, SPPL2C, ARL17A,
NPEPPS, OSBPL7, RNU6-826P, B4GALNT2, AC091180.5, SLC35B1, AC015795.1, AC027801.1, AC027801.3, TMEM92-AS1, EPN3, SPAG9, TOM1L1, PCTP, ENSG00000264914, SUPT4H1, SEPTIN4, AC025521.1, PPM1E, CA4, CHCT1, POLRMTP1, AC005828.3, ENSG00000265982, CACNG4,
ENSG00000289877, MIR635, FAM20A, ENSG00000267653, ENSG00000267471, LINC02003, SDK2, CD300A, CD300LB, LOC107985074, GRIN2C, FADS6, AC011933.4, EXOC7, CYGB, LINC01973, PGS1, ENSG00000262772, ENSG00000289689, ENSG00000289764, AC127496.4, LOC400627, LMTK1, PVALEF, AC027601.4,
AC110285.4, ENSG00000263585, AC129510.2, ENSG00000288807, COLEC12, ENSG00000265907, LINC00668, ENSG00000267165, ENSG00000267656, AP001198.2, ANKRD20A5P, CYP4F35P, ENSG00000289624, RPL23AP77, LINC01915, ENSG00000267583, RMP24, ENSG00000278986, SLC14A1, AC018931.1, MAPK4, ENSG00000224367, AC040963.1, CDH20, CCDC102B

Transcription factor: MAX (MYC associated transcriptional regulator X)
